Organism: Mus musculus
Source: MSigDB 2026.2.Mm, GO biological process

Members (6):
- Qtrt1 (queuine tRNA-ribosyltransferase catalytic subunit 1)
- Qng1 (Q-nucleotide N-glycosylase 1)
- Qtrt2 (queuine tRNA-ribosyltransferase accessory subunit 2)
- B3gntl1
- Slc35f2 (solute carrier family 35, member F2)
- Gtdc1

Gene list: GOBP_TRNA_WOBBLE_GUANINE_MODIFICATION
tRNA wobble guanine modification
Exact source: GO:0002099
